Organism: Homo sapiens
Source: miEAA, miRPathDB GO Biological process mature

microRNAs (2):
hsa-miR-1-3p hsa-miR-23b-3p

microRNA set: positive regulation of integrin-mediated signaling pathway
